GAD Gene-Disease Associations
Organism: Homo sapiens
Source: Harmonizome
Gene-disease associations curated from genetic association studies

## lupus nephritis; lupus vasculitis, central nervous system; nephritis sle
disease cluster belonging to disease group immune (Genetic Association Database)
Genes: CD244

## body weight; diabetes, gestational; gestational diabetes mellitus
disease cluster belonging to disease group unknown (Genetic Association Database)
Genes: ADRB3, TCF7L2

## neoplasms; prostatic neoplasms
disease cluster belonging to disease group cancer (Genetic Association Database)
Genes: IGFBP3

## alveolitis, extrinsic allergic; extrinsic allergic alveolitis
disease cluster belonging to disease group unknown (Genetic Association Database)
Genes: PSMB8, PSMB9

## breast neoplasms; chronic b-cell leukemias; leukemia, lymphocytic, chronic, b-cell; lupus erythematosus, systemic; mammary neoplasms; systemic lupus erythematosus
disease cluster belonging to disease group cancer (Genetic Association Database)
Genes: IL10

## hyperinsulinism; hypertriglyceridemia; obesity
disease cluster belonging to disease group metabolic (Genetic Association Database)
Genes: ADRB2

## obesity; osteoporosis, postmenopausal
disease cluster belonging to disease group metabolic (Genetic Association Database)
Genes: APOE

## 11beta-hydroxylase activity
disease cluster belonging to disease group pharmacogenomic (Genetic Association Database)
Genes: CYP11B1, CYP11B2

## gingival recession; gingivitis; periodontal attachment loss; periodontal diseases; periodontal pocket
disease cluster belonging to disease group unknown (Genetic Association Database)
Genes: IL1A

## recurrence and early onset of venous thrombosis
disease cluster belonging to disease group other (Genetic Association Database)
Genes: F5

## idiopathic deep venous thrombosis
disease cluster belonging to disease group cardiovascular (Genetic Association Database)
Genes: MTHFR

## arrhythmias, cardiac
Genes: ENTREP2

## cholesterol, hdl; cholesterol, ldl; breast cancer
disease cluster belonging to disease group cancer (Genetic Association Database)
Genes: CYP3A4, SRD5A2

## brain ischemia; dementia
disease cluster belonging to disease group cardiovascular (Genetic Association Database)
Genes: APOE

## chorioretinitis; ocular toxoplasmosis; toxoplasmosis, ocular
disease cluster belonging to disease group vision (Genetic Association Database)
Genes: IFNG

## insulin resistance; kidney diseases
disease cluster belonging to disease group unknown (Genetic Association Database)
Genes: NPPA, NPPB

## carotid artery, internal
disease cluster belonging to disease group cardiovascular (Genetic Association Database)
Genes: ABI2

## insulin in obese women with impaired glucose tolerance (igt)
disease cluster belonging to disease group metabolic (Genetic Association Database)
Genes: LEPR

## renal transplant
disease cluster belonging to disease group unknown (Genetic Association Database)
Genes: ABCB1, CYP3A4, CYP3A5, IFNG, IL10

## bacterial vaginosis; recurrence; vaginosis, bacterial
disease cluster belonging to disease group infection (Genetic Association Database)
Genes: MBL2

## developing lung cancer
disease cluster belonging to disease group cancer (Genetic Association Database)
Genes: GSTM4

## autosomal dominant hearing loss
disease cluster belonging to disease group other (Genetic Association Database)
Genes: TECTA

## diabetes, gestational; gestational diabetes mellitus (disorder)
disease cluster belonging to disease group unknown (Genetic Association Database)
Genes: HNF1A, MED1

## bile duct neoplasms; gallbladder neoplasms; gallstones
disease cluster belonging to disease group cancer (Genetic Association Database)
Genes: INS, RXRA, RXRB

## carcinoma, basal cell; melanoma; skin neoplasms
disease cluster belonging to disease group cancer (Genetic Association Database)
Genes: ASIP, MC1R

## double outlet right ventricle; heart defects, congenital; pulmonary atresia; tetralogy of fallot; transposition of great vessels; truncus arteriosus, persistent
disease cluster belonging to disease group unknown (Genetic Association Database)
Genes: NKX2-5

## angina, unstable; myocardial infarction; myocardial ischemia; unstable angina
disease cluster belonging to disease group cardiovascular (Genetic Association Database)
Genes: TNF

## complete hearing loss; deafness; hearing impairment; hearing loss
disease cluster belonging to disease group unknown (Genetic Association Database)
Genes: GJB2, OTOF

## coronary disease; coronary heart disease; hypertension
disease cluster belonging to disease group cardiovascular (Genetic Association Database)
Genes: ACE, LPL

## lymphoma, t-cell, cutaneous; parapsoriasis; skin neoplasms
disease cluster belonging to disease group cancer (Genetic Association Database)
Genes: MMP2

